Organism: Rattus norvegicus
Source: Rat Genome Database disease ontology annotations
Evidence codes: ISO sequence orthology

Genes annotated directly (20):
- Sox11 (SRY-box transcription factor 11): ISO from ClinVar PMID:25741868
- Cdon (cell adhesion associated, oncogene regulated): ISO from ClinVar PMID:25741868
- Arid1b (AT-rich interaction domain 1B): ISO from ClinVar PMID:25741868
- Nbas (NBAS subunit of NRZ tethering complex): ISO from ClinVar PMID:25741868
- Kiss1r (KISS1 receptor): ISO from ClinVar PMID:25741868
- Fgfr3 (fibroblast growth factor receptor 3): ISO from ClinVar PMID:25741868
- Pitx2 (paired-like homeodomain 2): ISO from ClinVar PMID:25741868
- Raf1 (Raf-1 proto-oncogene, serine/threonine kinase): ISO from ClinVar PMID:25741868
- Lhx9 (LIM homeobox 9): ISO from ClinVar PMID:25741868
- Chd7 (chromodomain helicase DNA binding protein 7): ISO from ClinVar PMID:25741868
- Nsmf (NMDA receptor synaptonuclear signaling and neuronal migration factor): ISO from ClinVar PMID:25741868
- Smarca2 (SWI/SNF related BAF chromatin remodeling complex subunit ATPase 2): ISO from ClinVar PMID:25741868
- Pmm2 (phosphomannomutase 2): ISO from ClinVar PMID:25741868
- Fancd2 (FA complementation group D2): ISO from ClinVar PMID:25741868
- Robo1 (roundabout guidance receptor 1): ISO from ClinVar PMID:25741868
- Dnmt1 (DNA methyltransferase 1): ISO from ClinVar PMID:25741868
- Dmxl2 (Dmx-like 2): ISO from ClinVar PMID:25741868
- Gli2 (GLI family zinc finger 2): ISO from ClinVar PMID:25741868
- Slx4 (SLX4 structure-specific endonuclease subunit): ISO from ClinVar PMID:25741868
- Tbce (tubulin folding cofactor E): ISO from ClinVar PMID:25741868

Disease: Pituitary Stalk Interruption Syndrome
Pituitary stalk interruption syndrome (PSIS) is a congenital abnormality of the pituitary that is responsible for pituitary deficiency and is usually characterized by the triad of a very thin or interrupted pituitary stalk, an ectopic (or absent) posterior pituitary (EPP) and hypoplasia or aplasia of the anterior pituitary visible on MRI. (MedGen)
Identifier: DOID:9004030
Synonyms: PSIS
Parent terms: is a syndrome; is a pituitary gland disease
